# Hematopoietic stem cell, Blood

Organism: Homo sapiens
Source: CellMarker 2.0
Tissue: Blood
Condition: normal

Marker genes (51):
- ABCG2 (ATP binding cassette subfamily G member 2 (JR blood group)): company (PMID )
- ALAS2 (5'-aminolevulinate synthase 2): review (PMID 32671208)
- ALDH1A1 (aldehyde dehydrogenase 1 family member A1): company (PMID )
- AVP (arginine vasopressin): experiment (PMID 34691592, 34841734)
- BMI1 (BMI1 proto-oncogene, polycomb ring finger): company (PMID )
- CASP3 (caspase 3): reported as SCA-1; company (PMID )
- CD164 (CD164 molecule): review (PMID 34103536)
- CD244 (CD244 molecule): company (PMID )
- CD34 (CD34 molecule): company (PMID ); experiment (PMID 34521850, 34841734)
- CD38 (CD38 molecule): company (PMID )
- CD44 (CD44 molecule (IN blood group)): company (PMID )
- CD48 (CD48 molecule): company (PMID )
- CD93 (CD93 molecule): company (PMID )
- CDCP1 (CUB domain containing protein 1): company (PMID )
- CLEC9A (C-type lectin domain containing 9A): experiment (PMID 35232959)
- CXCR4 (C-X-C motif chemokine receptor 4): company (PMID )
- ENG (endoglin): experiment (PMID 35232959)
- Erythropoietin receptor: company (PMID )
- ESAM (endothelial cell adhesion molecule): company (PMID )
- FLT3 (fms related receptor tyrosine kinase 3): reported as FLK2; company (PMID )
- GATA1 (GATA binding protein 1): review (PMID 32671208)
- GATA2 (GATA binding protein 2): company (PMID )
- GFI1 (growth factor independent 1 transcriptional repressor): company (PMID )
- GYPA (glycophorin A (MNS blood group)): review (PMID 32671208)
- Hba-a1: review (PMID 32671208)
- HMGA2 (high mobility group AT-hook 2): experiment (PMID 35232959)
- ITGA3 (integrin subunit alpha 3): experiment (PMID 31340144)
- ITGA6 (integrin subunit alpha 6): reported as CD49f; company (PMID ); experiment (PMID 35232959)
- KDR (kinase insert domain receptor): reported as FLK1; company (PMID )
- Kfl1: review (PMID 32671208)
- KIT (KIT proto-oncogene, receptor tyrosine kinase): reported as CD117; company (PMID )
- LMO2 (LIM domain only 2): experiment (PMID 35232959)
- MCL1 (MCL1 apoptosis regulator, BCL2 family member): company (PMID )
- MECOM (MDS1 and EVI1 complex locus): reported as EVI1; company (PMID ); experiment (PMID 35232959)
- MLLT3 (MLLT3 super elongation complex subunit): experiment (PMID 34464351)
- MSI2 (musashi RNA binding protein 2): experiment (PMID 34464351)
- MYB (MYB proto-oncogene, transcription factor): company (PMID )
- Podocalyxin: company (PMID )
- PROCR (protein C receptor): experiment (PMID 35232959)
- PROM1 (prominin 1): reported as CD133; company (PMID ); experiment (PMID 34841734)
- Prominin 2: company (PMID )
- PTEN (phosphatase and tensin homolog): company (PMID )
- PTPRC (protein tyrosine phosphatase receptor type C): company (PMID )
- SLAMF1 (signaling lymphocytic activation molecule family member 1): reported as CD150; company (PMID )
- SPI1 (Spi-1 proto-oncogene): company (PMID )
- SPIB (Spi-B transcription factor): company (PMID )
- STAT5A (signal transducer and activator of transcription 5A): company (PMID )
- STAT5B (signal transducer and activator of transcription 5B): company (PMID )
- THY1 (Thy-1 cell surface antigen): reported as CD90; company (PMID ); experiment (PMID 35232959)
- VCAM1 (vascular cell adhesion molecule 1): reported as CD106; company (PMID )
- ZBTB16 (zinc finger and BTB domain containing 16): reported as PLZF; company (PMID )

Cell Ontology: CL:0000037
Papers: Integrin-α3 Is a Functional Marker of Ex Vivo Expanded Human Long-Term Hematopoietic Stem Cells. Cell reports 2019 (PMID 31340144) | Temporal expression of MOF acetyltransferase primes transcription factor networks for erythroid fate. Science advances 2020 (PMID 32671208) | The stem cell revolution: on the role of CD164 as a human stem cell marker. NPJ Regenerative medicine 2021 (PMID 34103536) | ADGRG1 enriches for functional human hematopoietic stem cells following ex vivo expansion-induced mitochondrial oxidative stress. The Journal of clinical investigation 2021 (PMID 34464351) | Single-cell RNA sequencing of peripheral blood mononuclear cells from acute Kawasaki disease patients. Nature communications 2021 (PMID 34521850) | Single-cell transcriptomic landscape of human blood cell. National science review 2020 (PMID 34691592) | Single-cell RNA sequencing reveals the landscapes of human cord blood hematopoietic stem cell differentiation during ex vivo culture. Clinical and translational medicine 2021 (PMID 34841734) | Multi-modal profiling of human fetal liver hematopoietic stem cell reveals the molecular signature of engraftment. Nature communications 2022 (PMID 35232959)
